Organism: Mus musculus
Source: Alliance of Genome Resources disease annotations
Evidence codes: IEA electronic annotation

Associated genes (1):
- Actc1 (actin, alpha, cardiac muscle 1): implicated via orthology, IEA based on ACTC1 (Hsa)

Disease: atrial heart septal defect 5
An atrial heart septal defect type 5 that has material basis in heterozygous mutation in the ACTC1 gene on chromosome 15q14.
Identifier: DOID:0110110
Synonyms: ASD5; atrial septal defect 5
Parent terms: is a autosomal dominant disease; is a atrial heart septal defect
